# Sch 58261

Organism: Homo sapiens
Source: DSigDB
Evidence: ChEMBL activity

Targets (3):
- ALOX15 (arachidonate 15-lipoxygenase): Potency 19952.6 nM
- CYP3A4 (cytochrome P450 family 3 subfamily A member 4): Potency 31622.8 nM
- HSD17B10 (hydroxysteroid 17-beta dehydrogenase 10): Potency 25118.9 nM
